PMC9528698-NIHMS1835045-supplement-Supp Table 11 3.Xlsx-Control TTN-Gene TTN
Homo sapiens, Enrichr library Rummagene kinases

Study: PMC9528698
Set type: gene sets mined from supplementary tables of open-access papers
Resource: https://rummagene.com/

Genes (151):
RPL27A, NOP53, IFITM3, ADH1C, IDH2, PDGFRB, OPCML, GNG11, SELENOS, ATP5ME, ADAM12, LDHA, S100A16, TOGARAM2, CORO6, PNRC1, EDNRB, KRTAP10-5, NFE2L3, EDA, PPARGC1B, EGR1, RPS25, RPLP2, ZMAT4,
SLC25A39, PCOLCE, H2AC20, APOD, BMP7, ADH1B, KRTAP10-1, CCL2, AK9, TEAD2, HRH2, IFITM2, TMTC2, HNRNPA1L2, DHRS1, GPX3, GEM, PITPNM2, ADH1A, RPL13A, KRTAP10-10, IGFBP4, LPCAT4, ADRB1, PTMA,
LMNA, BHLHE40, KRTAP10-9, PRPF31, SNTG2, CFL1, PPP1R3C, DDX39A, CLNK, HSPB1, H2BC5, TESC, TPM2, EVA1A, PLCG2, MGST1, SPAG16, HNRNPA1, MEIS1, UROD, MTA1, KRTAP10-8, LSAMP, ATAD3C, RNF122,
MED22, TLL2, RPS27, FABP4, RPS18, ARF5, COL15A1, KRTAP10-11, TAS1R1, GRXCR2, BCAM, SCART1, ENO4, GSS, ZFP36L1, PSME2, CHPF, SMTNL2, BLVRB, NR4A3, MRPL14, FLT3, LZTFL1, PTMS, KRTAP10-6,
JUNB, ASIC3, GGT5, HCFC1R1, FOS, GMEB1, EDARADD, LRRTM4, UQCR11, RSU1, PLP2, ULK3, RPL23A, MANEA, TM4SF1, PHACTR3, KRTAP10-2, RCAN1, KRTAP10-3, MYL6, LRGUK, AQP4, ATP2C2, CFAP92, CRIP2,
NR4A1, HNRNPA1L3, GALNTL6, SH3BP2, LRRC10, SMPD1, ACTG1, ATAD3A, CSMD1, SELENOK, GBX1, TCEAL1, KRTAP10-12, NKX2-5, PCDHB15, KRTAP10-4, CPS1, FER1L6, ATAD3B, SMYD1, SLC12A1, FAM43A, RPL21, CLEC2D, CHL1,
ACTB
